# regulation of nuclear division

Organism: Mus musculus
Source: Gene Ontology annotations
Aspect: biological process
Evidence codes: IEA electronic annotation

Any process that modulates the frequency, rate or extent of nuclear division, the partitioning of the nucleus and its genetic information.

Genes annotated directly (1):
- Mad2l1 (MAD2 mitotic arrest deficient-like 1): involved in, IEA

Further genes annotated to more specific terms (156):
Bub1, Pdgfb, Ins1, Igf1r, Prdm9, Fbxo43, Nfe2l1, Nme6, Spc25, Ik, Cd28, Dazl, Nusap1, Fbxo5, Atm, Anapc7, Ttk, Rad51ap1, Drd3, Mki67, Igf2, Incenp, Hormad1, Gen1, Fgf8,
Cul7, Xrcc3, Cdca2, Cenpe, Fzr1, Rps6ka2, Ska1, Lif, Chek1, Pde3a, Spdl1, Arhgap33os, Pdxp, Osm, Insr, Haspin, Cul9, Edn3, Nuf2, Nup62, Apc, Tpr, Zfy2, Nsmce2, Anapc11,
Ins2, Ndc80, Lcmt1, Mad2l1bp, Phip, Bmp7, Meiosin, Mos, Plcb1, Il1a, Obsl1, Cdca8, Ube2b, Anapc15, Wnt5a, Msx2, Ccdc8, Rb1, Usp44, Ereg, Wee2, Fgfr2, Trip13, Pebp1, Zwilch,
Sphk1, Spc24, Cul3, Gja1, Esr1, Bmp4, Pdgfrb, Nanos2, Dync1li1, Mad1l1, Zwint, Npr2, Npm2, Smpd3, Hormad2, Cdc23, Ube2c, Ccnb1, Igf1, Eif4g3, Bub1b, Egf, Epgn, Sh2b1, Knl1,
Tgfa, Bora, Stra8, Rcc1, Tom1l1, Birc5, Plk1, Klhl22, Redic1, Camk2b, Khdc3, Cav2, Hoxa13, Zfp207, Cdc16, Zw10, Cdc20, Rad1, Dusp1, Kntc1, Dmrt1, Obox4, Rad21, Ska3, L3mbtl1,
Tubg1, Ywhah, Gpr3, Il1b, Msx1, Prap1, Piwil2, Psmg2, Calr, Tom1l2, Btc, Wnt4, Edn1, Anapc5, Bub3, Prpf4b, Fbxw5, Mtbp, Cdk5rap2, Met, Sirt2, Tex14, Cdc42, Lrp5, Tnf,
Ooep, Cdk11b, Aurkb, Cep192, Psma8, Fgfr3

Identifier: GO:0051783
Parent terms: is a regulation of organelle organization
Regulates: regulates nuclear division
Child terms with annotated genes: regulation of mitotic nuclear division (121); regulation of meiotic nuclear division (42); negative regulation of nuclear division (57); positive regulation of nuclear division (71)
